GO0006265 dna topological change
Homo sapiens, miEAA, miRWalk GO mature

microRNAs (30):
- hsa-miR-7-5p
- hsa-miR-33a-5p
- hsa-miR-181d-5p
- hsa-miR-652-3p
- hsa-miR-100-5p
- hsa-let-7e-5p
- hsa-miR-222-3p
- hsa-miR-193b-3p
- hsa-miR-26b-5p
- hsa-miR-18a-3p
- hsa-miR-215-5p
- hsa-miR-21-5p
- hsa-miR-320a-3p
- hsa-miR-374a-5p
- hsa-let-7b-5p
- hsa-miR-92a-3p
- hsa-miR-877-3p
- hsa-miR-141-3p
- hsa-miR-148a-3p
- hsa-miR-148b-3p
- hsa-miR-328-3p
- hsa-miR-192-5p
- hsa-miR-1226-3p
- hsa-miR-708-5p
- hsa-let-7g-5p
- hsa-miR-24-3p
- hsa-miR-484
- hsa-miR-186-5p
- hsa-miR-181a-5p
- hsa-miR-22-3p
